Organism: Homo sapiens
Source: Harmonizome dataset GeneRIF Biological Term Annotations
Set type: biological term
Association: gene-biological term associations from literature-supported statements describing functions of genes
Measurement: association by literature curation

Genes (75):
- ACHE (acetylcholinesterase (Yt blood group))
- ADAM10 (ADAM metallopeptidase domain 10)
- AKT1 (AKT serine/threonine kinase 1)
- ANGPT1 (angiopoietin 1)
- ANGPT2 (angiopoietin 2)
- APP (amyloid beta precursor protein)
- BCL2 (BCL2 apoptosis regulator)
- CALCA (calcitonin related polypeptide alpha)
- CCL18 (C-C motif chemokine ligand 18)
- CCL2 (C-C motif chemokine ligand 2)
- CCL3 (C-C motif chemokine ligand 3)
- CCL4 (C-C motif chemokine ligand 4)
- CD34 (CD34 molecule)
- CD58 (CD58 molecule)
- CD69 (CD69 molecule)
- CD82 (CD82 molecule)
- CDH5 (cadherin 5)
- CDKN1A (cyclin dependent kinase inhibitor 1A)
- CDKN1C (cyclin dependent kinase inhibitor 1C)
- CDKN2A (cyclin dependent kinase inhibitor 2A)
- CLDN5 (claudin 5)
- CSF1 (colony stimulating factor 1)
- CSF2 (colony stimulating factor 2)
- CXCL8 (C-X-C motif chemokine ligand 8)
- CXCR4 (C-X-C motif chemokine receptor 4)
- EIF3F (eukaryotic translation initiation factor 3 subunit F)
- FASLG (Fas ligand)
- FGF1 (fibroblast growth factor 1)
- FGF2 (fibroblast growth factor 2)
- HAMP (hepcidin antimicrobial peptide)
- HBEGF (heparin binding EGF like growth factor)
- HGF (hepatocyte growth factor)
- HOXB4 (homeobox B4)
- ICAM1 (intercellular adhesion molecule 1)
- IHH (Indian hedgehog signaling molecule)
- IL10 (interleukin 10)
- IL22 (interleukin 22)
- IL6 (interleukin 6)
- ITGB1 (integrin subunit beta 1)
- ITGB2 (integrin subunit beta 2)
- JAG1 (jagged canonical Notch ligand 1)
- JAG2 (jagged canonical Notch ligand 2)
- KCNH2 (potassium voltage-gated channel subfamily H member 2)
- KITLG (KIT ligand)
- KLRK1 (killer cell lectin like receptor K1)
- LGALS1 (galectin 1)
- MDK (midkine)
- NAMPT (nicotinamide phosphoribosyltransferase)
- NCR1 (natural cytotoxicity triggering receptor 1)
- NECTIN2 (nectin cell adhesion molecule 2)
- NFKB1 (nuclear factor kappa B subunit 1)
- NID1 (nidogen 1)
- NID2 (nidogen 2)
- NOTCH1 (notch receptor 1)
- NOTCH3 (notch receptor 3)
- NRP2 (neuropilin 2)
- NTF3 (neurotrophin 3)
- PAEP (progestagen associated endometrial protein)
- PIK3CA (phosphatidylinositol-4,5-bisphosphate 3-kinase catalytic subunit alpha)
- PLAU (plasminogen activator, urokinase)
- PLAUR (plasminogen activator, urokinase receptor)
- SHH (sonic hedgehog signaling molecule)
- SMAD3 (SMAD family member 3)
- TF (transferrin)
- TGFB1 (transforming growth factor beta 1)
- TGM2 (transglutaminase 2)
- THBS1 (thrombospondin 1)
- THPO (thrombopoietin)
- TLR5 (toll like receptor 5)
- TNF (tumor necrosis factor)
- TNFSF11 (TNF superfamily member 11)
- TNFSF8 (TNF superfamily member 8)
- VEGFA (vascular endothelial growth factor A)
- WNT11 (Wnt family member 11)
- WNT5A (Wnt family member 5A)

Gene list: coculture
Growth of distinct cell types in a combined culture. In order to get some cells to grow at low (clonal) density it is sometimes helpful to grow them together with a feeder layer of macrophages or irradiated cells. The mixing of different cell types in culture is otherwise normally avoided, although it is possible that this could prove an informative approach to modelling interactions in vivo. (BRENDA Tissue and Enzyme Source Ontology, BTO_0003143)
